GO term: regulation of protein modification process
Species: Xenopus tropicalis
Database: Gene Ontology annotations
Description: Any process that modulates the frequency, rate or extent of the covalent alteration of one or more amino acid residues within a protein.
Identifier: GO:0031399
Parent terms: is a regulation of protein metabolic process
Regulates: regulates protein modification process
Child terms with annotated genes: regulation of protein phosphorylation (5); negative regulation of protein modification process (15); positive regulation of protein modification process (21); regulation of peptidyl-lysine crotonylation (1); regulation of post-translational protein modification (31); regulation of protein lipidation (1)
Aspect: biological process
Evidence codes: IBA biological aspect of ancestor

Genes annotated directly (1):
- hhatl (hedgehog acyltransferase like): involved in, IBA

Further genes annotated to more specific terms (37):
cdyl LOC101733194 mtbp wfs1 LOC100492519 LOC116407633 ubxn1 ndfip1 nlk.2 dcun1d1 mad2l2 ndfip2 rabl3 usp44 birc2 zgpat sprtn dcun1d2 n4bp1 fbxo5 xiap commd1 rwdd3 LOC100490339 nxn
smg8 ube2s fbxo33 zfyve28a phf23 bag5 cdk12 cep78 birc7 elp3 dcun1d3 klhl40
